Organism: Homo sapiens
Source: Harmonizome dataset Pathway Commons Protein-Protein Interactions
Set type: interacting protein
Association: protein-protein associations from low-throughput or high-throughput protein-protein interaction data
Measurement: association by data aggregation

Genes (670):
SRSF3, STRAP, TUBB, LDHA, HMGB2, RNMT, TARDBP, H3-3A, CENPV, HKDC1, PPP1CA, TMEM214, NOB1, MAP1S, FN1, SUB1, H1-5, H1-4, PCBP2, PPP1R10, GTPBP10, MRPS34, AARD, THYN1, HNRNPU,
EIF3I, DDX50, GTF2B, RFC5, TRMT2A, MARS1, FUBP1, LSM4, SMARCA4, RBM4, EPRS1, POLR3F, SUPT4H1, RPS2, HNRNPK, PATZ1, TP53, QARS, NMT1, HEXIM1, ZC3H4, PNKP, RPS11, RBM27, BCL6,
LARS1, MCM3, DDX1, TRMT61A, RPS24, HNRNPA0, GEMIN5, DDX56, FYTTD1, EIF2S3, EXOSC7, LARP4B, USP7, EMG1, RPS8, RPL4, RBM17, ATAD3A, EIF4G1, MDM2, BUD31, YBX1, CRCP, SMARCC1, NSRP1,
H4C6, RPL22, POLR3A, RPL36A, KMT2A, ALKBH5, RPA2, RPL5, MACF1, RBM22, FTSJ3, POLD1, CHERP, LIG3, CTSG, MSI2, LRPPRC, RFC2, RBM26, PEG3, RPS4Y1, UBC, HDLBP, EIF3G, XPA,
DKC1, DDB2, EIF3L, RPS28, RPL23A, THRAP3, NUSAP1, HSPA9, MTHFD1, CAMSAP3, RTRAF, XRN2, EIF3K, ILF2, PARP2, YTHDF3, PABPN1, LRRC59, ANXA2, MRPS11, SOX15, NSUN2, CPSF3, PPIG, LSM6,
MPG, SF3B3, SUPT5H, NUDT21, RBM3, PECR, IFI16, MTREX, KLF16, TRMT112, SYNCRIP, DDX54, MTDH, CDC42, PDF, POLR2D, DHX15, PBXIP1, POLB, MRPS14, DDX46, RNASE3, U2AF2, SNRNP70, HNRNPAB,
CPSF6, TSLIG3A, LSM2, RPL19, RPA1, RPL7A, LSM1, CDC5L, GTF2E2, NOP14, CSDE1, MSH6, RPL3, HMGB3, NUCLEOLIN, KHSRP, AHNAK, DBR1, KCTD12, RPL31, ELP3, DECR1, AQR, RBM19, MRPS31,
NPM1, DRG1, SNRPA1, PRMT1, HNRNPLL, FXR1, DTYMK, KIFC1, MNDA, RPS18, RBL2, RBM10, PRPF8, PABPC4, LIMD1, SNRPD1, TDP1, SET, EIF2S1, TRMT6, PABPC1, ACLY, FUS, MYC, NCOR2,
SREK1, SERBP1, DDX23, GTF2I, BYSL, PEG10, CREBBP, CMSS1, MRPS27, POLR1A, POLD2, EIF4H, EXOSC4, YTHDF2, GFAP, MORF4L2, ILF3, EIF3E, CGGBP1, EIF3C, NOP9, PRRC2A, G3BP1, KCNAB2, COL17A1,
SRSF6, PUS7L, PDIA4, DDX21, NOA1, NUFIP2, DHX16, RPS12, SAFB2, LSM12, YWHAE, API5, MRPS18B, PPIL4, GAPDH, SRP14, U2AF1, CSTF1, EHHADH, GUF1, RBM39, GAR1, XAB2, SMARCA5, DARS1,
XRCC6, PLOD3, TRIM29, POLD3, EWSR1, HNRNPM, TAF15, NXF1, AZU1, MRPS28, LDHB, LUC7L2, ARHGEF2, TRA2B, SF3B1, RPL17, RARS2, SHMT2, TFPI, MARCKSL1, DDX3X, SRSF4, RBM12, DIS3, TRIM25,
SF3B2, CPT1A, LIN28B, EIF3H, FBL, RPS27, RBMX, RPS6, UBR4, CSTF2, SLC1A3, GRSF1, PCBP1, RPL24, POLR3C, RPL6, MICU1, RCN1, ADD3, H1-3, H1-0, RPP30, PUS7, PARP1, TOX4,
HNRNPD, SF3A2, XRCC1, NUDT16, FOXK2, HNRNPC, AUH, SRSF11, NOLC1, POLR3B, SYNE1, PLEC, TSLIG3B, USP10, CAPRIN1, RPL21, AIMP1, SYMPK, HNRNPR, MSH3, POP5, RARS1, MPHOSPH10, DDX42, HTATSF1,
IK, SPATS2L, SEPTIN2, EIF2S2, LSM3, TUFM, RPS15A, RBM42, H2AC1, NELFE, MATR3, BUD23, AIMP2, CCDC59, ATP5PB, POLG, TMEM109, MARK3, MAZ, BANF1, TDRD5, ALYREF, HSPA1B, ATP5F1C, TAF1,
CKAP5, CPSF2, NAT10, E2F1, FASTKD2, MED1, FIP1L1, ATIC, NONO, HNRNPA2B1, KPNA4, DDX17, KARS1, SIRT7, DDX47, APOBEC3C, MGME1, DAP3, SRSF5, DDX3Y, PES1, TIAL1, DHX9, MRPS23, SF3B4,
HNRNPUL2, MGMT, POLR1C, DDX18, H3-4, MRPS7, CKAP4, PKP3, HNRNPA1, ZC2HC1A, SMARCAL1, STAT5A, HNRNPUL1, LARP4, IGF2BP1, HNRNPH1, GVINP1, PRPF19, FGFBP1, MOGS, DNAJC9, UBAP2L, RPS13, TFB2M, YBX3,
DHX8, RPL26L1, PTCD1, RBM15, RPL8, RPA3, CRYBG1, RFC4, RPS14, PSIP1, EFTUD2, SSRP1, SEPTIN7, FEN1, PATL1, CCAR1, RNASEH1, ZRANB2, HNRNPH3, KHDRBS1, PTBP3, FOXK1, MRPL11, MAX, HSD17B4,
RAMAC, PRPF6, POLR2H, SMU1, SSBP1, RANBP2, EIF3F, EXOSC5, ERI1, CCDC88C, COBLL1, RRP12, HMGB1, RPLP2, MRPS2, POLDIP3, MAP4, SRSF7, A1CF, ADD1, HP1BP3, RPS29, PTCD3, ATXN2L, LGALS3BP,
POLG2, LSM7, UBA52, CMYA5, RPL38, TBL2, PRPF31, TMPO, PRRC2C, POLR3H, MRM1, TXN, HMGA1, SDAD1, KPNB1, SRRT, HMGA2, MAP7, SNRPD2, MARCKS, SND1, USP39, SF3A1, RPS3, IGF2BP3,
IQGAP1, PITX1, EML4, POLR1D, SART1, IARS1, CALD1, RPL32, ASF1A, SLC25A3, CMAS, SNRNP200, RPL23, POLR3D, TFAM, RPS7, ATF2, MSH2, BCLAF1, PLK1, E2F4, TRMT61B, RPL26, MCM4, CTCF,
CPSF1, H2BC13, POLR3E, RPS23, LAD1, CWF19L1, DDX5, ZC3H15, RPL35, APTX, CCDC86, TRIM28, DARS2, HSPA8, RFC1, MPO, NCOR1, POLR2I, DPY30, CNBP, LUC7L, RPS21, POLRMT, RPL37, EIF4B,
HNRNPL, LSM14A, RPS4Y2, SEPTIN9, TIMM13, SRP9, U2SURP, MARK2, ERH, RALY, SLIRP, HNRNPDL, MCM5, RPS26, MRPS35, POLR2B, NFU1, IMPDH2, PPP2CB, IGF2BP2, EPB41L2, LSM14B, METTL17, SRSF2, DDX6,
TTN, SRSF1, APLF, CIRBP, SUMO2, ELAVL1, SCAF11, KPNA2, COLGALT1, RPSA, SP1, SGPL1, FUBP3, RAVER1, CAVIN1, PNO1, LARP1, PNPLA6, TSLIG2, RBM14, PHF3, C1QBP, ZFP91, UHRF1, RPS25,
RPS4X, PNN, SNRPD3, SRPRB, RFC3, OSBPL3, PRKDC, CHCHD1, EEF1E1, MRPS18C, H1-2, CTNND1, HNRNPF, NPLOC4, POLR2A, RPS10, POLR2E, CPSF7, EIF3A, ZCCHC8, PRPF4, H2BC1, DIS3L2, XRCC5, RASAL3,
EIF3M, ASPH, FAM120A, ALKBH2, EIF3D, C19orf53, LYZ, PTBP1, POLR1G, DECR2, RTCB, PUF60, HEXIM2, HNF4A, POLR2C, HPSE, NFATC2IP, TSN, RBMS1, CFAP410, RPL27A, ARID3B, S100A10, RBM28, RPS17,
ARID3A, CAMK2G, RPP38, DAZAP1, ZC3HAV1, NOP53, MRPS9, MTHFD1L, ZNF787, YARS2, CHTF18, TIA1, EXOSC6, UBD, SF3A3, HNRNPA3, KCNAB1, H1-10, CELF2, SSB, MRPL16, EIF3B, SF3B5, PRPF3, TOP1,
PSPC1, HADHB, FOXO3, RPS9, NELFB, NAA38, DDB1, FMR1, RPS3A, THAP11, SFPQ, G3BP2, DDX55, CSTF3, CELF1, JUN, GLUD1, SNRPB2, RSL1D1, DUS3L

Set: RECQL
RecQ helicase-like. The protein encoded by this gene is a member of the RecQ DNA helicase family. DNA helicases are enzymes involved in various types of DNA repair, including mismatch repair, nucleotide excision repair and direct repair. Some members of this family are associated with genetic disorders with predisposition to malignancy and chromosomal instability. The biological function of this helicase has not yet been determined. Two alternatively spliced transcripts, which encode the same isoform but differ in their 5' and 3' UTRs, have been described. [provided by RefSeq, Jul 2008] (NCBI Entrez Gene Database, 5965)
Link: http://www.ncbi.nlm.nih.gov/gene/5965
